microRNA set: Foxd1
Species: Mus musculus
Database: miEAA, miRTarBase mature

microRNAs (1):
mmu-miR-471-5p
